Organism: Mus musculus (genes given as human orthologs)
Source: Harmonizome dataset MPO Gene-Phenotype Associations
Set type: phenotype
Association: gene-phenotype associations from phenotyping studies of knockout mice
Measurement: association by various assays depending on phenotype

Genes (16):
- ABI1 (abl interactor 1)
- DES (desmin)
- EP300 (EP300 lysine acetyltransferase)
- EPO (erythropoietin)
- EPOR (erythropoietin receptor)
- FLRT2 (fibronectin leucine rich transmembrane protein 2)
- ITGA4 (integrin subunit alpha 4)
- NCOA6 (nuclear receptor coactivator 6)
- OSR1 (odd-skipped related transcription factor 1)
- PDPN (podoplanin)
- RYR2 (ryanodine receptor 2)
- SPEG (striated muscle enriched protein kinase)
- TBX18 (T-box transcription factor 18)
- TGFBR3 (transforming growth factor beta receptor 3)
- VCAM1 (vascular cell adhesion molecule 1)
- ZFP36L1 (ZFP36 like 1 zinc finger CCCH-type)

Gene set: abnormal epicardium morphology
any structural anomaly of the visceral layer of the pericardium that surrounds and attaches to all the surfaces of the heart (Mammalian Phenotype Ontology, MP_0003057)
Link: http://www.informatics.jax.org/searches/Phat.cgi?id=MP:0003057
